Hematocolpos
Homo sapiens, Human Phenotype Ontology gene annotations

Accumulation of blood in the vagina usually due to vaginal obstruction.

Identifier: HP:0031923
Synonyms: Haematocolpos
Parent terms: is a Abnormal vagina morphology

Genes with this phenotype in their diseases (1):
- ZMYM2 (zinc finger MYM-type containing 2): neurodevelopmental-craniofacial syndrome with variable renal and cardiac abnormalities (OMIM:619522, 1/19)
